# Etoposide

Organism: Homo sapiens
Source: Enrichr library MAGMA Drugs and Diseases
Set type: genes mapped to variants associated with a trait
Resource: https://github.com/nybell/drugsets/tree/main/DATA/GENESETS

Genes (50):
ABCB1, ABCC1, ACTR2, AFP, ATM, BAX, BCL2, BRCA2, CHEK1, CYP1A2, CYP2C19, CYP2C9, CYP2D6, CYP3A4, DDIT3, DYNC2H1, E2F1, EGFR, EIF4E, ERCC1, ERCC2, FGFR1, GDF15, GLP1R, GMNN,
GSTP1, GSTT1, IGF2, ITGAL, KLK3, MAPK1, MAPK3, MUC16, MYCN, NCOA1, NCOA3, PAPOLA, PGP, PLA2G1B, PLA2G6, SLCO1B1, SLIT1, TGFB1, TNFSF13B, TOP2A, TOP2B, TP53, TYMS, UGT1A1, UGT1A10
